Relations of Homo sapiens COPB1 in curated interaction databases, through Pathway Commons

COPB1 interacts with ABCC6 (BioGRID) [PMID 29704455]; ACACA (BioGRID) [PMID 22863883, 26344197]; ACE2 (BioGRID) [PMID 36057605]; ACOT7 (BioGRID) [PMID 35008187]; ADAM19 (BIND/BioGRID/HPRD) [PMID 12463424]; AGR2 (BioGRID) [PMID 30575818]; AHSG (BIND) [PMID 12463424]; ALK (IntAct/BioGRID) [PMID 35384245]; APP (IntAct/BioGRID) [PMID 21832049, 30664241]; ARCN1 (BIND/IntAct/DIP/BioGRID/HPRD) [PMID 8858162, 8940050, 9482852, 9751720, 10921873, 12388752 and 5 more]; ARF1 (BioGRID/HPRD) [PMID 10720466, 10921873, 15202998, 16332543, 35844135]; ARF3 (BioGRID) [PMID 35844135]; ARF4 (BioGRID) [PMID 35844135]; ARF5 (BioGRID) [PMID 35844135]; ARF6 (BioGRID) [PMID 34079125]; ARHGAP24 (BioGRID) [PMID 36168627]; ARHGEF10L (BioGRID) [PMID 32203420]; ARL1 (BioGRID) [PMID 35844135]; ARMC5 (BioGRID) [PMID 35687106]; ASF1A (IntAct/BioGRID) [PMID 26496610]; ATAD3A (BioGRID) [PMID 26344197]; BAG5 (BioGRID) [PMID 32850835]; BAP1 (BioGRID) [PMID 34591877, 35446349]; BCAR1 (IntAct/BioGRID) [PMID 32296183]; BCCIP (BioGRID) [PMID 35831314].
COPB1 interacts with BCL2L14 (IntAct/BioGRID) [PMID 30833792]; BCL6 (BioGRID) [PMID 35008187]; BCR (IntAct) [PMID 15494376]; BET1L (HPRD) [PMID 12388752]; BIRC3 (BioGRID) [PMID 30948266]; BRCA1 (BioGRID) [PMID 26831064]; BRD4 (BioGRID) [PMID 30554943]; C5orf22 (BioGRID) [PMID 35831314]; C9orf78 (BioGRID) [PMID 35241646]; CAD (BioGRID) [PMID 26344197]; CANX (BioGRID) [PMID 26344197, 35271311]; CAPN2 (BioGRID) [PMID 35831314]; CC2D1B (BioGRID) [PMID 35831314]; CCDC8 (BioGRID) [PMID 24711643]; CCNF (BioGRID) [PMID 36114006]; CD274 (BioGRID) [PMID 36376293]; CD74 (IntAct/BioGRID) [PMID 30833792]; CDC34 (BioGRID) [PMID 29564676]; CDC5L (IntAct/BioGRID) [PMID 20467437]; CDK2 (BioGRID) [PMID 21319273]; CDK7 (BioGRID) [PMID 36042349]; CFTR (IntAct/BioGRID) [PMID 17110338, 26618866, 31324722, 36012204]; CIT (BioGRID) [PMID 31586073]; CLEC16A (BioGRID) [PMID 36538041]; CNR2 (IntAct/BioGRID) [PMID 31616248].
COPB1 interacts with COPA (BioGRID/HPRD) [PMID 8940050, 9482852, 9751720, 10921873, 12388752, 22939629 and 3 more]; COPB2 (BioGRID/HPRD) [PMID 8940050, 9482852, 9751720, 10921873, 10982407, 12388752 and 5 more]; COPE (BioGRID/HPRD) [PMID 8940050, 9482852, 9751720, 10921873, 12388752, 22939629 and 3 more]; COPG1 (IntAct/DIP/BioGRID/HPRD) [PMID 8940050, 9482852, 9751720, 10982407, 11056392, 12388752 and 10 more]; COPG2 (BioGRID/HPRD) [PMID 11056392, 11409905, 12388752, 14729954, 22939629, 35271311]; COPZ1 (IntAct/DIP/BioGRID) [PMID 9482852, 9751720, 18356299, 22863883, 22939629, 26344197 and 3 more]; COPZ2 (BioGRID/HPRD) [PMID 10982407, 33961781]; CORO1B (BioGRID) [PMID 35831314]; CUL3 (BioGRID) [PMID 35563538]; CXCR6 (BioGRID) [PMID 35831314]; CYLD (BioGRID) [PMID 31067453]; DBNL (BioGRID) [PMID 35831314]; DCPS (BioGRID) [PMID 29478914]; DDHD2 (IntAct) [PMID 20932832]; DDRGK1 (BioGRID) [PMID 32807901]; DIAPH1 (BioGRID) [PMID 22863883]; DISC1 (IntAct) [PMID 31413325]; DNAJA2 (BioGRID) [PMID 35831314]; DRD3 (IntAct/DIP) [PMID 22802617]; DSCR9 (IntAct) [PMID 35914814]; EBAG9 (BioGRID) [PMID 34079125]; EDEM3 (BioGRID) [PMID 28366632]; EGLN3 (BioGRID) [PMID 26972000]; ELOVL5 (BioGRID) [PMID 34079125]; EMC4 (BioGRID) [PMID 27342126].
COPB1 interacts with ENO1 (BioGRID) [PMID 22658674]; EP300 (BioGRID) [PMID 33742100]; EPHA1 (IntAct) [PMID 31413325]; EPHA8 (IntAct/BioGRID) [PMID 35384245]; ERBIN (BioGRID) [PMID 15123239]; ERGIC2 (BioGRID) [PMID 34079125]; ESR2 (BioGRID) [PMID 29509190]; EZH2 (BioGRID) [PMID 24457600]; FAM20C (BioGRID) [PMID 32149426]; FBXO6 (BioGRID) [PMID 22268729]; FBXW7 (BioGRID) [PMID 33658012]; FGFR1 (IntAct/BioGRID) [PMID 35384245]; FLT4 (IntAct/BioGRID) [PMID 35384245]; FMNL1 (BioGRID) [PMID 23182705]; FN1 (IntAct/BioGRID) [PMID 19738201]; FOXB1 (IntAct/BioGRID) [PMID 21988832]; FZR1 (BioGRID) [PMID 33306668]; GBF1 (IntAct) [PMID 19039328]; GOLPH3 (BioGRID) [PMID 34473204]; GOLPH3L (BioGRID) [PMID 34473204]; GORAB (BioGRID) [PMID 30631079]; GRB2 (IntAct/BioGRID) [PMID 21988832]; GTPBP4 (IntAct/BioGRID) [PMID 32296183]; H2AC4 (BioGRID) [PMID 27248496]; H2AC8 (BioGRID) [PMID 27248496].
COPB1 interacts with H4C1 (BioGRID) [PMID 27248496]; H4C11 (BioGRID) [PMID 27248496]; H4C12 (BioGRID) [PMID 27248496]; H4C13 (BioGRID) [PMID 27248496]; H4C14 (BioGRID) [PMID 27248496]; H4C15 (BioGRID) [PMID 27248496]; H4C16 (BioGRID) [PMID 27248496]; H4C2 (BioGRID) [PMID 27248496]; H4C3 (BioGRID) [PMID 27248496]; H4C4 (BioGRID) [PMID 27248496]; H4C5 (BioGRID) [PMID 27248496]; H4C6 (BioGRID) [PMID 27248496]; H4C8 (BioGRID) [PMID 27248496]; H4C9 (BioGRID) [PMID 27248496]; HDAC10 (IntAct/BioGRID) [PMID 23752268]; HDAC2 (BioGRID) [PMID 30737378]; HDAC5 (BioGRID) [PMID 21081666]; HDAC6 (BioGRID) [PMID 35676659]; HLA-A (BioGRID) [PMID 11884415]; HLA-DPB1 (IntAct/BioGRID) [PMID 21988832]; HLA-G (BioGRID/HPRD) [PMID 12582157]; HNF4A (BIND) [PMID 14988562]; HSD17B12 (BioGRID) [PMID 26344197]; HSPA8 (BioGRID) [PMID 32687490]; HTT (IntAct) [PMID 17500595, 32814053].
COPB1 interacts with ID1 (IntAct/BioGRID) [PMID 21988832]; IFITM3 (IntAct/BioGRID) [PMID 30833792]; INSR (IntAct/BioGRID) [PMID 35384245]; IPO9 (BioGRID) [PMID 26344197]; IRAK1 (IntAct/BioGRID) [PMID 32707033]; IRAK3 (IntAct/BioGRID) [PMID 21988832]; IRF7 (IntAct/BioGRID) [PMID 30833792]; JUN (IntAct) [PMID 25609649]; KCNK3 (BioGRID/HPRD) [PMID 12437930, 23772394]; KCNK9 (BioGRID) [PMID 23772394]; KDELR1 (IntAct/DIP/BioGRID/HPRD) [PMID 11703931, 19109439]; KIAA1328 (IntAct/BioGRID) [PMID 32296183]; KIF14 (BioGRID) [PMID 31586073]; KIF23 (BioGRID) [PMID 31586073]; KLC1 (BioGRID) [PMID 22863883]; KPNA3 (BioGRID) [PMID 26344197]; KPNA4 (BioGRID) [PMID 26344197]; LAPTM5 (BioGRID) [PMID 35842443]; LARP7 (BioGRID) [PMID 29845934]; LGALS9 (BioGRID) [PMID 31995728]; LINC00839 (BioGRID) [PMID 30631154]; LLGL1 (IntAct/BioGRID) [PMID 26496610]; LMAN1 (BioGRID) [PMID 22337587]; LMBR1L (BioGRID) [PMID 31073040]; LNPK (BioGRID) [PMID 27716508].
COPB1 interacts with LOXL2 (BioGRID) [PMID 31409639]; LRRK2 (IntAct) [PMID 31046837]; LZTS1 (IntAct/BioGRID) [PMID 32296183]; LZTS2 (BioGRID) [PMID 21988832]; MAP1LC3A (IntAct) [PMID 20562859]; MAPT (IntAct) [PMID 35063084]; MECOM (BioGRID) [PMID 30462309]; MEPCE (BioGRID) [PMID 29845934]; MKS1 (IntAct/BioGRID) [PMID 26638075]; MOB3C (BioGRID) [PMID 37536630]; MOV10 (BioGRID) [PMID 22658674]; MYC (BioGRID) [PMID 29467282, 35013218]; NAA15 (BioGRID) [PMID 35831314]; NAA40 (BioGRID) [PMID 33916271]; NCF1 (IntAct/BioGRID) [PMID 30833792]; NEK4 (IntAct/BioGRID) [PMID 32707033]; NEMF (BioGRID) [PMID 35831314]; NOLC1 (BioGRID) [PMID 35271311]; NPM1 (BioGRID) [PMID 23402259]; NR2C2 (BioGRID) [PMID 30463901]; NTRK1 (IntAct/BioGRID) [PMID 25921289, 35384245]; NTRK3 (IntAct/BioGRID) [PMID 35384245]; NUB1 (BioGRID) [PMID 21988832]; NUDCD1 (IntAct/BioGRID) [PMID 25036637, 29021621]; NXF1 (BioGRID) [PMID 22658674].
COPB1 interacts with OTUB1 (IntAct) [PMID 26752685]; P2RY6 (IntAct/BioGRID) [PMID 30833792]; PC (BioGRID) [PMID 26344197]; PDGFRB (HPRD) [PMID 9207175]; PHB1 (BioGRID) [PMID 27025967]; PHLPP1 (BioGRID) [PMID 33397691]; PLEKHA4 (BioGRID) [PMID 31091453]; PMS2 (BioGRID) [PMID 17148452]; POLR1B (BioGRID) [PMID 35831314]; POMK (IntAct/BioGRID) [PMID 32707033]; POU5F1 (BioGRID) [PMID 26687479]; PPM1G (BioGRID) [PMID 35271311]; PPP1R15A (IntAct) [PMID 29109149]; PRC1 (BioGRID) [PMID 31586073]; PRCC (BioGRID) [PMID 35831314]; PRDM16 (BioGRID) [PMID 30462309]; PRKCE (HPRD) [PMID 11897493]; PRKCZ (BioGRID) [PMID 29491746]; PRKN (BioGRID) [PMID 35256949, 35509820]; PSMA1 (BioGRID) [PMID 35831314]; PSMA6 (BioGRID) [PMID 35831314]; PSMD2 (BioGRID) [PMID 26344197]; PTEN (BioGRID) [PMID 31685992]; RAB27A (IntAct/BioGRID) [PMID 30833792]; RAD21 (BioGRID) [PMID 35831314].
COPB1 interacts with RAF1 (BioGRID) [PMID 36244648]; RANBP6 (BioGRID) [PMID 26344197]; RARA (BioGRID) [PMID 23402259]; RBM39 (BioGRID) [PMID 28302793]; RGS2 (HPRD) [PMID 10982407]; RGS4 (HPRD) [PMID 10982407]; RHBDD1 (BioGRID) [PMID 36857408]; RHOQ (HPRD) [PMID 12134073]; RICTOR (BioGRID) [PMID 35973513]; RIPK4 (IntAct/BioGRID) [PMID 26972000]; RNF126 (BioGRID) [PMID 26508657]; RNF2 (BioGRID) [PMID 24457600]; RNF4 (BioGRID) [PMID 29180619]; ROR2 (IntAct/BioGRID) [PMID 35384245]; ROS1 (IntAct/BioGRID) [PMID 35384245]; RRP1B (IntAct) [PMID 20926688]; RUFY1 (BioGRID) [PMID 36282215]; SACM1L (IntAct/BioGRID) [PMID 14527956]; SCYL1 (BioGRID) [PMID 30631079, 35271311, 35831314]; SDF4 (BioGRID) [PMID 35831314]; SEC61B (BioGRID) [PMID 33961781, 35271311]; SEC62 (BioGRID) [PMID 33961781]; SERTAD1 (BioGRID) [PMID 21988832]; SF3B1 (BioGRID) [PMID 26344197]; SF3B2 (BioGRID) [PMID 26344197].
COPB1 interacts with SHMT2 (BioGRID) [PMID 22658674]; SINHCAF (BioGRID) [PMID 22865885]; SIRT7 (BioGRID) [PMID 22586326]; SKI (BioGRID) [PMID 25670202]; SKIC8 (BioGRID) [PMID 35831314]; SLC15A3 (IntAct/BioGRID) [PMID 30833792]; SLC16A11 (IntAct) [PMID 28666119]; SLC5A5 (BioGRID) [PMID 31672844]; SMC1A (BioGRID) [PMID 31010829]; SNCA (BioGRID) [PMID 36634849]; SNTA1 (BioGRID) [PMID 15123239]; SNW1 (IntAct/BioGRID) [PMID 20467437]; SPRTN (BioGRID) [PMID 33567341]; SPTBN1 (BioGRID) [PMID 21866423]; SPTLC1 (BioGRID) [PMID 35271311]; SRPK1 (BioGRID) [PMID 35831314]; STAT3 (IntAct/BioGRID) [PMID 35140242]; STIP1 (BioGRID) [PMID 33239621]; STK4 (IntAct) [PMID 23386615]; STYK1 (IntAct/BioGRID) [PMID 35384245]; SUN2 (IntAct) [PMID 20551905, 22555292]; TAF6 (BioGRID) [PMID 35831314]; TAGLN (IntAct) [PMID 32774160]; TANK (BioGRID) [PMID 21988832]; TAP1 (BioGRID) [PMID 11884415].
COPB1 interacts with TAPBP (BioGRID/HPRD) [PMID 11884415]; TCF20 (IntAct/BioGRID) [PMID 26496610]; TES (BioGRID) [PMID 28378594]; TEX101 (IntAct/BioGRID) [PMID 30097533]; TGFB1 (BioGRID) [PMID 27684187]; TGOLN2 (IntAct/BioGRID) [PMID 29568061]; TIPARP (BioGRID) [PMID 35439318]; TLE3 (BioGRID) [PMID 22863883]; TMED10 (IntAct/BioGRID) [PMID 9472029, 9751720]; TMED9 (IntAct) [PMID 9472029]; TMEM216 (IntAct/BioGRID) [PMID 26638075]; TMEM41B (BioGRID) [PMID 30352685]; TNFRSF1B (IntAct) [PMID 14743216]; TP53 (BioGRID) [PMID 32807901, 35831314]; TRIM28 (BioGRID) [PMID 29955894]; TRIM33 (BioGRID) [PMID 36261009]; TRIM37 (IntAct/BioGRID/HPRD) [PMID 16189514, 32296183]; TRIM67 (BioGRID) [PMID 36215168]; TTYH2 (IntAct/BioGRID) [PMID 30670146]; UBC (BioGRID) [PMID 16196087, 29058666]; UBE2M (BioGRID) [PMID 28581483]; UBQLN2 (BioGRID) [PMID 30442662]; UBQLN4 (IntAct/BioGRID/HPRD) [PMID 16713569]; UFL1 (BioGRID) [PMID 32807901]; UNC93B1 (IntAct/BioGRID) [PMID 30833792].
COPB1 interacts with UQCRC2 (BioGRID) [PMID 26344197]; USP53 (BioGRID) [PMID 35654790]; USP7 (BioGRID) [PMID 35831314]; VAPA (BioGRID) [PMID 35271311]; VIRMA (BioGRID) [PMID 29507755]; VPS18 (BioGRID) [PMID 21988832]; WBP2 (BioGRID) [PMID 27578003]; WDR5 (BioGRID) [PMID 33022573]; WDR76 (BioGRID) [PMID 27248496]; WWOX (BioGRID) [PMID 30619736]; XPO1 (BioGRID) [PMID 26673895]; XRCC6 (IntAct/BioGRID) [PMID 21988832]; YWHAG (BioGRID) [PMID 35831314]; YWHAZ (IntAct/BioGRID) [PMID 26496610]; ZBTB2 (BioGRID) [PMID 33301849]; ZC3H7A (BioGRID) [PMID 30995489]; ZDHHC5 (IntAct) [PMID 31402609]; ZFPL1 (BioGRID) [PMID 34079125]; ZNF598 (BioGRID) [PMID 28685749]; ZRANB1 (BioGRID) [PMID 35944360].
COPB1 is in a complex with ARCN1 (IntAct) [PMID 14681455, 14729954, 17360540, 33378371]; COPA (IntAct) [PMID 14681455, 14729954, 17360540, 33378371]; COPB2 (IntAct) [PMID 14681455, 14729954, 17360540, 33378371]; COPE (IntAct) [PMID 14681455, 14729954, 17360540, 33378371]; COPG1 (IntAct) [PMID 14681455, 14729954, 17360540, 33378371]; COPG2 (IntAct) [PMID 14681455, 14729954, 17360540, 33378371]; COPZ1 (IntAct) [PMID 14681455, 14729954, 17360540, 33378371]; COPZ2 (IntAct) [PMID 14681455, 14729954, 17360540, 33378371].